dolichyl-phosphate beta-D-mannosyltransferase activity
Rattus norvegicus, Gene Ontology annotations

Catalysis of the reaction: GDP-mannose + dolichyl phosphate = GDP + dolichyl D-mannosyl phosphate.

Identifier: GO:0004582
Synonyms: dolichol-phosphate-mannose synthase activity; DPM synthase activity
Parent terms: is a mannosyltransferase activity
Aspect: molecular function
Evidence codes: IBA biological aspect of ancestor; IDA direct assay; IEA electronic annotation; ISO sequence orthology

Genes annotated directly (2):
- Dpm2 (dolichyl-phosphate mannosyltransferase subunit 2, regulatory): enables, IDA PMID:9724629
- Dpm1 (dolichyl-phosphate mannosyltransferase subunit 1, catalytic): enables, IEA; IBA; ISO
